# TG(18:1(11Z)/18:3(9Z,12Z,15Z)/18:4(6Z,9Z,12Z,15Z))

Organism: Homo sapiens
Source: Harmonizome dataset HMDB Metabolites of Enzymes
Set type: metabolite
Association: protein-metabolite associations by manual literature curation
Measurement: association by literature curation

Genes (34):
APOA1, APOA4, APOA5, APOB, APOC3, APOE, CD36, CEL, CES1, CETP, CPT1A, CPT1B, CPT2, DGAT1, DGAT2, LIPA, LIPC, LIPE, LIPF, LIPG, LPL, MGLL, MOGAT1, MOGAT2, MOGAT3,
MTTP, P4HB, PLB1, PNLIP, PNLIPRP1, PNLIPRP2, PNPLA3, PNPLA4, SLC27A1

Link: http://www.hmdb.ca/metabolites/HMDB49570
